Organism: Mus musculus
Source: MSigDB 2026.2.Mm, Mammalian Phenotype Ontology

Members (6):
- Aplnr (apelin receptor)
- Ccn3 (cellular communication network factor 3)
- Epha3 (Eph receptor A3)
- Erg (ETS transcription factor)
- Plg (plasminogen)
- Serpinc1 (serine (or cysteine) peptidase inhibitor, clade C (antithrombin), member 1)

Gene set: MP_VENOOCCLUSION
blockage of blood flow through one or more veins
Exact source: MP:0006137
